Organism: Homo sapiens
Source: ChEA3 tissue library, lung
Content: genes co-expressed with the factor in samples of this tissue

Co-expressed genes (300):
ERLIN2, RP11-329N22.2, AICDA, AC092638.2, RP11-638L3.4, CRB1, RP5-928E24.4, RBBP8P1, RP11-350E12.5, IFNL3P1, GDF7, STAR, ANKRD34A, LMOD2, GAN, AC004019.10, ARK2C, NTNG2, OR7E148P, HS3ST3B1, FOXI2, ADAMTS18, RP1-296G17.3, UCN3, TBR1,
SLITRK2, OR8B5P, MAFA, FAM110D, RIPPLY3, RASA4B, POM121L9P, NOVA1, ADRB1, AFF2, IBA57, ADPRHL1, RPL6P21, RP5-964H19.2, CTD-2062F14.2, DUTP4, IGKV3OR22-2, CBX1P5, SLC25A5P9, RP11-51E20.1, AC110754.3, AC115115.4, KLF8P1, GOLGA2P6, OR4K5,
MEP1AP4, CST8, IRGC, DMRTB1, RP11-558F24.2, ADCYAP1R1, ZNF688, GAD2, KYNUP3, RP11-959F10.5, EPO, RPS6P21, FOXB1, PCBD2, UBE3D, RPL29P2, RPS2P45, RP1-131F15.2, GRIA4, ACTG1P16, SLC29A4P1, SYCP3, FIS1, KB-1980E6.2, MTND5P28,
AC140725.8, LCE1B, BCL10, AC006987.6, CENPUP2, POU5F1P5, BOD1L2, RPL23AP22, AC008686.1, FAM197Y9, SERPINE3, MIR9-1HG, RP11-527L4.9, ZNF705D, LMX1A, PSD4, AC004386.4, SYT12, MSX1, CELF5, ATP8A2, PAK5, PPIAL4G, TMPRSS11B, CH507-42P11.1,
MOBP, HS3ST4, AFMID, TECTB, AF165138.7, AC074141.3, DNAJB5P1, STRN3, KRTAP4-16, CRIPT, ALG14, ZNF492, PMEL, RP11-350G24.2, GJA1P1, IPO8P1, ASGR1, TRMT9B, RP11-252A24.2, DSTNP1, ZNF285, TMEM41A, AC013470.8, NRBF2P4, MICA,
RP11-333E13.4, ABC7-42418200C9.1, AC002310.17, AQR, CACNG3, PRR9, AC002429.5, TEX2, RP11-628J14.1, OSTM1, RND2, LILRA5, CFAP251, PAX2, SPRR2E, KDM3B, ZNF284, CHRD, SCLY, OPRK1, GOLGA8S, TCEANC, AC083899.1, USP27X, TLCD2,
REXO1L6P, FAM180B, LCNL1, SGPL1, HINT3, CCNDBP1, PROCA1, DPF1, ETV3, ANKRD20A7P, FUT2, CCL16, DLX3, PEAK3, GCM1, SLC25A48, PROSER3, SKIDA1, RP11-722G7.1, FANCD2, ABHD17AP6, DCAKD, LRRC63, RBMY2FP, MAS1,
PGAM1P11, PXYLP1, CICP27, RPLP0P2, TEDDM1, NIFKP4, CDKL1, SRRM3, ENTPD8, JAKMIP2, CXXC4, ZNF66, SHC1P2, SENP2, ADAM20P1, HAUS2, CTC-479C5.12, SIX3, CSPG5, IL1RAPL1, CCDC170, SSX5, EMCN, CDH13, CSF2RA,
MAPKBP1, OR4G11P, RPS3AP46, HNF1B, CDH4, RP1-142F18.2, LLNLF-136C3.1, SLC25A6P1, RP11-290L1.6, OR52E3P, GSTA10P, PROP1, RP11-191L9.5, DPPA5, U40455.1, FKBP9P1, REXO1L8P, MED15P6, DUSP8P2, NF1P7, VN1R87P, GPR45, AC008694.3, FAM76A, CYP1D1P,
EXOSC6, SFI1, AC019178.3, RPS26P47, ZNF414, ACTR3BP6, DUSP8P1, SLC5A5, PCDH8P1, BLTP3A, RP11-123C21.2, TMEM107, RP5-837O21.2, PPIAP19, TMEM252, LGI1, THAP12P6, TNRC18P3, IPO5P1, RP11-12A20.7, RP11-417L14.1, SPINK13, TERF2, TGM6, ZNF286B,
NUTM2G, RP11-54D18.2, CHRNA4, DLX6, RAB26, NOVA2, DUX4L9, RS1, TAF1D, SUMO2P17, EBF1, SLC22A7, AGBL2, AKR1C8, RLIMP2, RP11-333A23.2, SRARP, CCDC179, C2orf68, CASKIN1, CORIN, DLG2, PRAMEF33, POU4F2, MSI1,
RP11-1223D19.5, HNF4A, PLEKHG7, NLRP4, GARIN1B, RUNDC3B, LYPD4, SPDYE7P, POU3F3, RP11-5A19.5, AP1S3, EMX2, GPT, SPATA31D1, NPFFR1, GAPDHP52, SH2D7, RP4-791K14.2, MEIOSIN, CYP3A4, CFHR3, MDGA2, UBTFL11, PLA2G3, CPEB1

Transcription factor: KLF15 (KLF transcription factor 15)
